# PMC7333460-Table 4.xlsx-miRNA LS down-Gene

Organism: Homo sapiens
Source: Enrichr library Rummagene signatures
Set type: gene sets mined from supplementary tables of open-access papers
Resource: https://rummagene.com/

Labelled down (31):
APH1B, BEND3, DAZ1, DAZ2, DAZ3, DAZ4, DAZL, DDIT4, ERBB3, FGFR2, FRAS1, HSPA2, IFI30, INSR, KCND2, LYPLA1, MFHAS1, MYB, NELL2, PAIP2B, PLP1, PRKCB, PTCH1, RND2, RNF125,
RRAGD, SLC16A9, SLC7A8, SLCO1A2, TOX, ZIC3

Study: PMC7333460
